Oxidative stress response
Mus musculus, PANTHER Pathway, Enrichment Map gene sets

Identifier: P00046
Note: members projected from human orthologs

Genes (22):
Mapk11 Mapk8 Jun Eef2k Map2k6 Myc Mapk9 Mknk2 Map2k4 Mapk14 Txn1 Elk1 Mapk12 Stat1 Bcl2 Mknk1 Map2k3 Ddit3 Pla2g4a Max Mef2c Mapk13
